H3K36me3 Adult Kidney
Homo sapiens, Enrichr library Epigenomics Roadmap HM ChIP-seq

Set type: genes marked by a histone modification in a cell type, from ChIP-seq
Resource: http://www.roadmapepigenomics.org/

Genes (197):
ABCF3, AGER, ARF4, ARV1, ATP6V1D, BANF1, CD27, CD99, CDC26, CHKB, CHML, CLDN15, CLEC4A, CNOT2, COQ4, CRYZ, CUL9, DDAH2, DDX56, DENND2A, DNAJB14, DNAJC3, DQX1, DYRK1B, EDC4,
EFCAB6, EIF1AD, EIF2S1, EIF3I, EPB41L1, EXOSC4, FAM47E, FAM47E-STBD1, FBXO22, FBXO45, GABPB1, GGT7, GRPEL2, HNRNPA1, HNRNPA1L2, HNRNPA1L3, HOXA3, HOXA5, HOXB3, HP, HPR, HYAL3, ID2, ILK, IMP4,
ISCU, JMJD7-PLA2G4B, KDM6B, KIAA0586, KTI12, LAT, MAB21L2, MATN1, MGAT5, MIR106B, MIR107, MIR1249, MIR135A2, MIR186, MIR22, MIR221, MIR23A, MIR24-2, MIR25, MIR27A, MIR302A, MIR302B, MIR302C, MIR302D, MIR30C1,
MIR328, MIR339, MIR367, MIR374B, MIR374C, MIR421, MIR455, MIR671, MIR877, MIR93, MIR98, MIRLET7A1, MIRLET7C, MIRLET7F1, MPHOSPH9, MSMP, MT1X, MT2A, MVP, MYL12A, MYL12B, NCOA1, NOL7, NRON, NSUN3,
OGG1, OR10AD1, ORMDL2, PAQR7, PCCA, PCDHGA10, PCDHGA11, PCDHGB8P, PCDHGC5, PDZD2, PIK3CB, PLA2G4B, PLOD3, POLR2K, POMGNT1, PPIP5K2, PRPF4, PTH1R, PTPN6, PTPRA, R3HDM2, RAD23A, RAD54L2, RGS12, RPL18,
RPL30, RRP8, RRP9, SARNP, SBF2, SCARB2, SCARF1, SDHD, SEMA4G, SEPHS2, SF3B4, SHANK2, SIM1, SIPA1L2, SLC22A1, SLC38A6, SLC4A1AP, SNORA64, SNORD32A, SNORD33, SNORD34, SNRPD3, SNX1, SP2, SPHK2,
SRRT, STOML2, SUPT16H, SUPT7L, TADA3, TAF10, TBC1D22A, TCP10L, TIMM8B, TIMM9, TIMMDC1, TMEM120A, TMEM147, TMEM218, TMEM234, TP53TG5, TRMT5, TRUB2, TTC13, TYW3, UBC, UCP3, UGT1A3, UGT1A4, UGT1A5,
USP21, UTP14A, UTP14C, VAMP5, WDR55, YPEL3, ZC3H10, ZMAT2, ZNF117, ZNF490, ZNF582, ZNF595, ZNF622, ZNF708, ZNF716, ZNF718, ZNF726, ZNF728, ZNF732, ZNF791, ZNF90, ZNHIT2
